# ventral posterior inferior nucleus

Organism: Homo sapiens
Source: Harmonizome dataset TISSUES Text-mining Tissue Protein Expression Evidence Scores
Set type: tissue
Association: protein-tissue associations from automated text-mining of biomedical literature
Measurement: association by text-mining

Genes (7):
TCEA1 CALB1 PVALB CALB2 GAD2 ACHE TAC1
